molybdate ion transport
Pseudomonas aeruginosa PAO1, Gene Ontology annotations

The directed movement of molybdate (MoO4 2-) ions into, out of or within a cell, or between cells, by means of some agent such as a transporter or pore. Molybdate is the bivalent anion derived from molybdic acid.

Identifier: GO:0015689
Parent terms: is a inorganic anion transport
Aspect: biological process
Evidence codes: IBA biological aspect of ancestor; IEA electronic annotation

Genes annotated directly (1):
- modA (molybdenum ABC transporter substrate-binding protein ModA): involved in, IEA; IBA

Genes annotated directly: involved in, IEA (4):
- PA3441 (molybdopterin-binding protein)
- modC (molybdenum ABC transporter ATP-binding protein ModC)
- PA0487 (molybdenum transport regulator)
- modB (molybdenum ABC transporter permease ModB)
